ligand-independent adenylate cyclase-activating G protein-coupled receptor signaling pathway
Homo sapiens, Gene Ontology annotations

A G protein-coupled receptor signaling pathway in which the receptor constitutively activates adenylate cyclase, without binding to an agonist.

Identifier: GO:0038035
Parent terms: is a adenylate cyclase-activating G protein-coupled receptor signaling pathway; is a signal transduction in absence of ligand
Aspect: biological process
Evidence codes: IBA biological aspect of ancestor; IDA direct assay; IMP mutant phenotype

Genes annotated directly (2):
- GPR62 (G protein-coupled receptor 62): involved in, IDA PMID:28827538; IBA
- GPR61 (G protein-coupled receptor 61): involved in, IMP PMID:28827538; IBA
